microRNA: mmu-mir-28
Species: Mus musculus
Database: miRecords validated targets

Validated targets (1):
- Srsf1 (serine and arginine-rich splicing factor 1): PMID 20923760
